Organism: Homo sapiens
Source: Alliance of Genome Resources disease annotations
Evidence codes: IAGP association of genotype and phenotype

Associated genes (1):
- NAGS: implicated, IAGP

Disease: N-acetylglutamate synthase deficiency
A urea cycle disorder characterized by accumulation of ammonia in the blood that has material basis in homozygous or compound heterozygous mutation in the NAGS gene on chromosome 17q21.31.
Identifier: DOID:0112258
Synonyms: hyperammonemia due to N-acetylglutamate synthase deficiency; hyperammonemia due to N-acetylglutamate synthetase deficiency; N-Acetyl Glutamate Synthetase Deficiency; N-acetylglutamate synthetase deficiency; NAGSD; NAGS deficiency
Parent terms: is a autosomal recessive disease; is a urea cycle disorder
